Organism: Mus musculus
Source: singleCellBase
Tissue: Spleen

Markers, PMID 32396861 (1):
- Cd83 (CD83 antigen)

Cell type: Lz, Spleen
Papers: Mutant EZH2 Induces a Pre-malignant Lymphoma Niche by Reprogramming the Immune Response
